# Neurog2 (neurogenin 2) (part 1 of 2)

Organism: Mus musculus
Source: UniBind robust binding sites
Method: ChIP-seq peaks with a well-placed motif match, within 1000 bases of a transcription start site; from most of the collection's experiments

Genes with a site, most supported first (3048):
Gm16041, St18, Sulf1, Gm26788, Tbc1d8, Gm18303, Gls, Akap19, ENSMUSG00000097649, ENSMUSG00000087022, Cdk15, ENSMUSG00000086836, Vwc2l, 4933417E11Rik, Mir375, Gm28294, Sgpp2, Gm47955, Mir6353, Gm28382, Gpr35, Ano7, Thap4, ENSMUSG00000101224, ENSMUSG00000101015,
Slc45a3, Plekha6, Gm37333, Gm15479, Rgs8, Rnasel, C230024C17Rik, Gm38210, Mgst3, Tstd1, Fmn2, Zbtb18, Gm37542, Ush2a, A730013G03Rik, Sertad4, A330023F24Rik, Gm16897, Stxbp5, ENSMUSG00000112146, Adgb, Abracl, Enpp3, ENSMUSG00000112803, ENSMUSG00000112610,
Gm48839, Gm48065, Gm48066, Gm47392, Pkib, Fabp7, Tbata, Rpl27a-ps1, Atoh7, Ado, 4930545H06Rik, Specc1l, Ggt5, Susd2, Gm35721, Krtap10-33, Krtap10-28, ENSMUSG00000112864, Krtap10-30, Krtap10-21, Krtap10-22, Krtap10-25, Krtap10-29, Krtap10-34, Krtap10-20,
Krtap10-10, Krtap10-35, Krtap10-31, Krtap10-24, ENSMUSG00000112224, BC024063, Zfp938, 1500009L16Rik, Gm16271, Igf1, Mybpc1, Gm47591, Mir7688, Gm48427, Gm33782, Gm34574, ENSMUSG00000105768, Tph2, Kcnmb4os1, Gm37852, Gm47801, Gm30539, Mbd6, ENSMUSG00000092593, Rdh5,
Selenom, ENSMUSG00000077621, ENSMUSG00000087474, Nsg2, ENSMUSG00000073052, Kcnmb1, Wwc1, C1qtnf2, Psme2b, Gm12201, Cfap144, Rnf112, ENSMUSG00000085762, Myh3, Gsg1l2, Rnf222, Gm22442, Camta2, Or3a15-ps1, Gm25867, C030013C21Rik, 5530401A14Rik, Fndc8, ENSMUSG00000088230, Gdpd1,
Gm11479, ENSMUSG00000108634, Epn3, Gm11537, Neurod2, Igfbp4, Krt24, Krtap1-4, Krtap1-3, Krtap9-3, Krtap2-22, Krtap2-4, Krtap4-1, Krtap4-2, Krtap4-7, Krtap4-25, Krtap4-6, ENSMUSG00000082344, Gm52961, Gm52962, Krtap4-22, Krtap4-8, Krtap4-9, Krtap4-23, Krtap4-21,
Krtap4-13, Krtap4-26, Krtap4-27, Krtap4-16, Krtap9-21, Krtap9-20, Krtap9-1, Krtap9-22, Krtap31-3, Krtap9-5, Gm11561, Krtap16-1, Mlx, Dusp3, Cfap97d1, Bloodlinc, ENSMUSG00000110636, Prr29, Gm11706, Prkar1a, ENSMUSG00000087393, Abca9, Btbd17, Aanat, Gm11731,
Cyth1, Gm31938, ENSMUSG00000112404, 5033421B08Rik, Gm47391, Platr19, ENSMUSG00000113669, Gm47713, Gm47733, Rsad2, Gm34809, ENSMUSG00000113343, Gm36971, Gm47490, Mnat1, ENSMUSG00000088403, 3200001D21Rik, ENSMUSG00000086689, Gm53034, ENSMUSG00000113817, Asb2, ENSMUSG00000113415, Eml1, Gm27528, Gm19605,
Pacs2, Rapgef5, Rpl10a-ps2, Gm48890, ENSMUSG00000114138, Or2b6, H4c9, Foxf2, 1700018A04Rik, Gm47157, Fam217a, 1700011B04Rik, ENSMUSG00000100932, ENSMUSG00000100022, Smim13, Gm33630, Gm5083, Gm27007, Gm47523, 4930526F13Rik, Gm24130, ENSMUSG00000114516, ENSMUSG00000113299, Gm48819, ENSMUSG00000081816,
ENSMUSG00000114639, ENSMUSG00000114379, Gm47550, ENSMUSG00000097828, Gm47158, ENSMUSG00000103545, Cdc20b, Nnt, ENSMUSG00000116207, Gng2, Arhgef3, Gm49616, Gm18398, Pbrm1, Sema3g, Dydc1, Sftpd, Ttc5, Slc39a2, ENSMUSG00000114303, Cpap, Kif13b, ENSMUSG00000114686, Gm47212, Diaph3,
Slain1, ENSMUSG00000093192, Itgbl1, Gm29742, ENSMUSG00000115261, ENSMUSG00000097452, Trio, Gm19883, Gm16137, Gm15941, Gm24751, Angpt1, ENSMUSG00000097805, Gm36677, ENSMUSG00000099295, Gm20740, Gm19199, Gm10362, Gm9568, Rbfox2, ENSMUSG00000116413, Gm10865, Gm10863, Tef, Gm17597,
Smim45, Nfam1, Cdpf1, Rabl2, Mir7648, Gm17546, Snora2b, 4930578M01Rik, Aqp6, AU021063, ENSMUSG00000105581, Cbx5, Fgd4, A930003A15Rik, ENSMUSG00000099233, Gm49598, Gm22741, Mir6362, Rtp4, ENSMUSG00000097621, ENSMUSG00000116793, Gm536, Cfap44, Btla, Tagln3,
1700116B05Rik, ENSMUSG00000089685, 4930578N18Rik, ENSMUSG00000084671, ENSMUSG00000116888, 4930553J12Rik, Hlcs, Gm41505, Gm49907, ENSMUSG00000117000, Gm34035, 6530411M01Rik, Gm5091, Lix1, Zfp51, Gm49691, Zfp983, ENSMUSG00000117070, ENSMUSG00000117488, Rps2-ps9, Gm49839, Clps, ENSMUSG00000117007, Gm26885, Zbtb12,
Sapcd1, Ddr1, ENSMUSG00000086867, ENSMUSG00000084750, ENSMUSG00000092298, ENSMUSG00000096425, Mymx, Ptk7, Tfeb, ENSMUSG00000021545, A730006G06Rik, Gm17133, Gm49932, Gm49940, Gm31645, Fam98a, ENSMUSG00000117394, Rpl21-ps7, ENSMUSG00000117351, Nrxn1, Gm10556, Rab18, Gm29992, Gm50097, Ino80c,
Lrrtm2, Ecscr, C330008A17Rik, Jakmip2, Ticam2, Gm5095, Mir1258, Gm19500, 2210409D07Rik, Gm19076, Prdx1-ps, Nedd4l, Gm50246, B430212C06Rik, ENSMUSG00000117891, Mir6356, Tcf4, ENSMUSG00000117984, A330094K24Rik, Top6bl, 4930481A15Rik, Vps51, Ppp1r14b, Gm6252, ENSMUSG00000064032,
Or10q3, C330002G04Rik, ENSMUSG00000117720, Atad1, ENSMUSG00000117664, Gm23113, Gm47938, Gm26644, Mir6405, Pdzd7, Poll, Dpcd, Ldb1, Slc68a1, Neurl1a, Gm50339, ENSMUSG00000097636, Gpam, Ablim1, Dclre1c, Frmd4a, Gm37975, Gm37881, ENSMUSG00000081619, Etl4,
Gm53031, Cimip2a, Swi5, Dab2ip, Gm44443, Gm13589, Kynu, Zeb2, Zeb2os, ENSMUSG00000098566, Pkp4, Scn1a, ENSMUSG00000085386, Wipf1, Gm28640, ENSMUSG00000082152, Zfp385b, Neurod1, Pde1a, Nckap1, Tfpi, Serping1, P2rx3, Slc1a2, Ehf,
Ryr3, ENSMUSG00000086462, Zfp106, Epb42, Trp53bp1, Map1a, Gm14978, Shf, ENSMUSG00000087056, Galk2, ENSMUSG00000081888, 5330413P13Rik, Gpcpd1, ENSMUSG00000082849, Macrod2, Pcsk2, Pcsk2os1, Gm11763, Mir1953, Fam110a, Id1, Bpifa3, E2f1, Gm29229, R3hdml,
ENSMUSG00000088226, Cd40, ENSMUSG00000092796, ENSMUSG00000093063, Adnp, 4930529I22Rik, Cdh4, Fndc11, Mir124-2hg, Gm38324, Actrt3, Gm37834, Gm11548, Gm38034, Erich6, ENSMUSG00000103620, Bche, Trim2, Gm37584, Gm15265, Sema6c, Bnipl, Dennd2c, Inka2, ENSMUSG00000050179,
Gm43099, Cfap276, Elapor1, ENSMUSG00000104678, A530020G20Rik, Arsj, Ank2, Gm28543, ENSMUSG00000106130, 4933401H06Rik, 1700030L20Rik, ENSMUSG00000104841, 4930555A03Rik, Erich3, Chd7, Clvs1, Runx1t1, ENSMUSG00000092675, Gne, ENSMUSG00000085876, Alg2, Sec61b, Frrs1l, Dnajc25, Slc31a2,
Gm12608, ENSMUSG00000098669, Tek, Cdcp2, Gm12802, 4933424M12Rik, Lrp8os2, Gm17354, ENSMUSG00000088014, Elavl4, Tesk2, Urod, Hectd3, ENSMUSG00000084757, Zmym4, Dlgap3, Gm12958, Phc2, Trim62, ENSMUSG00000087575, Ahdc1, ENSMUSG00000083241, Lactbl1, Arhgef10l, Padi4,
Gm13031, ENSMUSG00000028590, Zfp984, Gm20707, Ctnnbip1, Gm37141, Gm16008, ENSMUSG00000106269, Slc4a2, Tmub1, ENSMUSG00000105858, ENSMUSG00000089475, Cnpy1, ENSMUSG00000088150, Gm2420, H2af-ps1, Gm40318, C130083M11Rik, Ccdc149, Gm10441, 1700019F05Rik, Gm43594, ENSMUSG00000106611, ENSMUSG00000088949, Gm2861,
Gm33969, Prdm8, Coq2, Arhgap24, Gm43333, Plcxd1, Zfp605, Mir7026, ENSMUSG00000081282, Gm13838, Gm42853, Gm42854, Srrm4, Gm43122, Slc8b1, Gm42930, Gm43412, Cdk2ap1, 1700081B01Rik, Rimbp2, Caln1, ENSMUSG00000084729, Mir7228, Upk3bl, Sp110-ps2,
ENSMUSG00000064694, Bhlha15, ENSMUSG00000084513, Gm15409, ENSMUSG00000108207, Gm43150, Wdr95, Stard13, Ppp1r9a, Umad1, St7, Gm42852, Atp6v1f, Mir96, Mir183, Gm14532, Akr1b8, Cald1, Clec2l, 8030453O22Rik, 2010310C07Rik, Cntnap2, Hotairm1, ENSMUSG00000098537, ENSMUSG00000086946,
Herc6, BB365896, Gm45060, Snca, Ctnna2, Rtkn, Gm44023, Gm44418, Gm20426, Hdac11, ENSMUSG00000108574, ENSMUSG00000045095, ENSMUSG00000084547, Gm20696, Eif4e3, Ppp4r2, Zfand4, Gm44124, Phc1, Ntf3, Prmt8, Gm44190, 2310001H17Rik, Gm47861, Apold1,
5330439B14Rik, Gm15763, Gm15779, Gm15780, Myadm, Ttyh1, Ssc5d, Psg16, Dmwd, Gm25134, 2310022A10Rik, Dll3, Lrfn1, Gm26604, ENSMUSG00000109467, Gm29439, Lgi4, ENSMUSG00000089273, Gm44806, ENSMUSG00000087914, A230077H06Rik, AI987944, Gm17102, AW146154, Gm20449,
Fut1, Gm5331, Misfa, Gm29296, Fancf, Siglech, ENSMUSG00000108427, ENSMUSG00000087896, Gm45168, Rccd1, ENSMUSG00000108861, Gm44724, Tmc3, Gm15635, ENSMUSG00000109002, Chrdl2, P2ry2, Art1, Apbb1, ENSMUSG00000099803, Gm34225, Sbk1, Spns1, Fam53b, Or13a19,
Ifitm1, Tmem80, Deaf1, Krtap5-22, Gm47762, ENSMUSG00000090455, Krtap5-20, ENSMUSG00000089731, Krtap5-1, Mrgpre, Stxbp2, Retn, Gm4889, Gm26150, Lrp2bp, ENSMUSG00000088629, Gm8575, Nat3, 1700125H03Rik, Zfp963, ENSMUSG00000080058, Zfp882, Gm45602, Gm39288, Inpp4b,
Gm45823, Gm45778, Gm22428, Gm15889, Gm10631, Gm45892, 4933408N05Rik, Cbfa2t3, Acsf3, Gm39271, Fam89a, Gm45746, Mir5618, Slc44a2, 1810064F22Rik, Gm47536, Arhgap32, Gm47785, Robo3, Tbrg1, Cenatac, 4930448E22Rik, ENSMUSG00000094893, ENSMUSG00000111570, Dixdc1,
Poglut3, Stra6, Gm34105, B930092H01Rik, Gm34424, Cln6, Gm48855, Gm47350, Gm28195, Rab27a, Gm27211, Sack1b, Gm47430, Gm29395, Slc9a9, Pcbp4, Gm28959, Arpp21, Clasp2, ENSMUSG00000111533, Gm35549, Fyco1, Rpl39, Utp14a, AW822252,
Gm14717, Gm14807, Eda2r, Nono, Hmgn5, Dach2, Pabpc5, ENSMUSG00000102207, Tceal9, Slc25a53, Ripply1, Foxr2, Klhl34, Sh3kbp1, Gm15201, Vegfd, ENSMUSG00000086695, Xkr4, Rb1cc1, ENSMUSG00000090031, Gm29520, Vcpip1, Gm39590, A830018L16Rik, Eya1,
Gsta3, Bag2, Dst, Gm28631, Ptpn18, ENSMUSG00000100280, Arhgef4, Smim39, Gm38049, Gm38033, Mgat4a, Eif5b, Txndc9, Gm37265, ENSMUSG00000103106, AI597479, Tgfbrap1, Tmeff2, Myo1b, Hecw2, Gm36955, Gm25502, Bmpr2, Fzd5, ENSMUSG00000102140,
Pth2r, Gm28925, Gm28926, Map2, ENSMUSG00000101387, ENSMUSG00000093843, Igfbp2, Tns1, Gm29358, Catip, Cyp27a1, Tuba4a, Ptprn, Des, Speg, Gm15179, Asic4, Obsl1, Inha, Serpine2, B3gnt7, Gm28626, Chrng, Efhd1, Efhd1os,
Gigyf2, Dgkd, Gm19582, Dnajb3, Spp2, Gm29538, 1700067G17Rik, Gbx2, LOC102637806, Lrrfip1, Erfe, Otos, Gm28536, Fam174a, Slco4c1, Panct2, Macir, Gm53038, Rnf152, Gm17634, ENSMUSG00000097648, Lypd1, Nckap5, Tmem163, Mcm6,
Thsd7b, Cd55, ENSMUSG00000085526, Yod1, Gm28914, Gm37954, Slc60a1, Gm29629, Lemd1, Tmcc2, Dstyk, Lrrn2, Optc, Gm38140, Platr1, ENSMUSG00000096712, Gpr37l1, Gm26642, Ipo9, Nav1, Cacna1s, Gm37759, Inava, Gm37552, Gm37799,
ENSMUSG00000104509, Nr5a2, Cfhr3, B3galt2, Niban1, BC034090, Abl2, Sec16b, Pappa2, Gm37273, Gm37644, Rxrg, Usf1, Spta1, ENSMUSG00000093132, Stum, Acbd3, Ephx1, Disp1, Iars2, Gm37785, Esrrg, Kcnk2, ENSMUSG00000104507, Pacc1,
4930503O07Rik, Ppp1r14c, Syne1, Ipcef1, Fbxo30, ENSMUSG00000097007, ENSMUSG00000089023, Utrn, Zc2hc1b, Hivep2, Txlnb, Gm20655, Nhsl1, Arfgef3, Gm32926, Olig3, Map3k5, Myb, E030030I06Rik, ENSMUSG00000097352, Gm9767, Tmem200a, ENSMUSG00000111950, Ptprk, ENSMUSG00000110744,
Hs3st5, Fyn, Slc60a2b, ENSMUSG00000097890, Mettl24, Mical1, 9030612E09Rik, Bend3, Sh3rf3, ENSMUSG00000055958, Gm23223, Ddit4, Spock2, Chst3, Vsir, Pcbd1, Col13a1, Stox1, Gm48353, Gm26479, ENSMUSG00000088674, Pbld1, Gm28139, 1110002J07Rik, Gm26576,
Gm47078, Bicc1, Ube2d1, Cisd1, Zwint, Gm15397, Bcr, Gm5779, Upb1, ENSMUSG00000055872, Gm5134, Prmt2, Slc19a1, Krtap10-26, Krtap10-23, Krtap10-4, Icosl, Tektl1, Plpp2, Gzmm, Palm, Gm48495, Plppr3, Plk5, Csnk1g2,
Lingo3, Slc39a3, Zbtb7a, Tjp3, Tbxa2r, Hcfc2, Nuak1, Gm47962, 1700113H08Rik, Gm47124, Plxnc1, ENSMUSG00000112069, Gm47101, Slc6a15, Acss3, E2f7, Csrp2, Nap1l1, ENSMUSG00000084501, 1700030O20Rik, 4930579P08Rik, Lrrc10, Dyrk2, Gm19090, Grip1,
Llph, Tbc1d30, Gm48435, Rassf3, Gm35696, Ppm1h, Mir8104, Gm9111, Mettl1, Eef1akmt3, Slc26a10, Arhgef25, Gli1, Stat6, Naca, Slc39a5, Smarcc2, Gm29585, Erbb3, Dgka, Cd63, Bloc1s1, Gm18755, ENSMUSG00000087111, Rnf185,
8430429K09Rik, Smtn, Mtfp1, Rnf215, Cabp7, Xbp1, Urgcp, Zmiz2, Vwc2, Spred2, ENSMUSG00000085035, ENSMUSG00000088223, Commd1, Ahsa2, 1700030C12Rik, Gm47279, Papolg, ENSMUSG00000084769, Sptbn1, Gm8098, Stc2, 4930524B15Rik, Rhbdf1, Ubtd2, Pwwp2a,
ENSMUSG00000083017, Nipal4, Cyfip2, Trim7, Ifi47, ENSMUSG00000082116, Or2v2, Sqstm1, Rufy1, Grm6, Sar1b, Xtbd1, Mir3061, Tcf7, Vdac1, Sowaha, ENSMUSG00000054450, Sap30l, Sh3bp5l, Zfp672, Or11l3, Trim11, 2310058D17Rik, Mrpl55, 2610507I01Rik,
Arf1, Snap47, Jmjd4, Med9, Med9os, Rasd1, Rai1, Flii, Mief2, Mir5100, Mfap4, Adora2b, ENSMUSG00000085532, Hs3st3b1, Arhgap44, Usp43, ENSMUSG00000055134, Pik3r5, Alox12b, Tnfsfm13, Tnfsf12, Acap1, Alox12, 4930544D05Rik, Gm12320,
Zfp3, Camkk1, 4732414G09Rik, Haspin, Tlcd2, Mir3971, Tlcd3a, Nxn, Blmh, Coro6, Abhd15, Cryba1, Myo18a, Rab34, Spag5, Adap2os, Rhot1, Gm11417, Ap2b1, Synrg, Ggnbp2, Gm11439, Tbx4, ENSMUSG00000088091, ENSMUSG00000095969,
Mks1, Vezf1, Trim25, Nme2, Nme1, Nme1-nme2, Rsad1, Ppp1r9b, Fam117a, Gm11521, Nxph3, Ngfr, ENSMUSG00000075589, Arhgap23, ENSMUSG00000047988, Gm11614, Spmap1, Rara, Smarce1, Krtap2-21, Krtap2-20, Krtap4-24, Gm14190, Gm14193, Gm14180,
Gm52963, Krtap4-20, Gm11566, Krtap31-1, Acly, Stat5b, Cavin1, Ramp2, ENSMUSG00000085594, 4930417O22Rik, Fam171a2, ENSMUSG00000086283, ENSMUSG00000084375, ENSMUSG00000086162, ENSMUSG00000085360, Plekhm1, Lyzl6, Mapt, ENSMUSG00000088259, Mrc2, Limd2, Smarcd2, Snord104, Gm22711, ENSMUSG00000105884,
Rgs9, Sox9, Sstr2, Cog1, Dnai2, Kif19a, Nat9, Slc38a12, Grin2c, Ush1g, Otop2, Mrpl58, Grb2, Myo15b, Smim5, Galk1, Trim47, Trim65, Mfsd11, Srsf2, Sec14l1, Gm16045, Tmc6, Birc5, Pgs1,
Engase, Mir1932, Tepsin, Ndufaf8, Mafg, Pycr1, Myadml2, Myadml2os, Fasn, Ccdc57, Wdr45b, Fn3k, Ptchd3, Gm15643, Ncoa1, Rhob, ENSMUSG00000103287, ENSMUSG00000097627, Nbas, Gm36495, Cimip5, Hpcal1, ENSMUSG00000057160, Allc, Adi1,
Myt1l, Pxdn, Gm25438, Nrcam, Hectd1, Insm2, Nkx2-9, Foxa1, Sstr1, Gm47645, 9330151L19Rik, Gm49383, ENSMUSG00000099250, ENSMUSG00000105145, ENSMUSG00000105398, Arf6, ENSMUSG00000052673, Vcpkmt, 4930404H11Rik, Six4, Gm48653, Sertad4b-ps, Dbpht2, Akap5, ENSMUSG00000112096,
Zbtb1, Zbtb25, ENSMUSG00000073000, AI463170, Gm35189, Tmem229b, Gm47765, Gm47767, Dcaf5, Ttc9, Gm47748, Gm40474, Ltbp2, D030025P21Rik, Tgfb3, Gm48008, Gm805, Ngb, Gm20682, Fbln5, ENSMUSG00000105998, Serpina3h, Serpina3i, Syne3, Gm47648,
Tunar, Gm47796, Gm16084, Hhipl1, Dlk1, ENSMUSG00000089517, Amn, Mark3, 2810029C07Rik, Ckb, Klc1, Kif26a, Tmem179, Inf2, Adss1, ENSMUSG00000113830, Nudt14, Crip2, D230030E09Rik, Edaradd, Lyst, Gng4, ENSMUSG00000113493, Gli3, Trgv7,
Sfrp4, ENSMUSG00000113313, Trim27, ENSMUSG00000081576, C230035I16Rik, Hfe, ENSMUSG00000085603, BC005537, Mrs2, Dcdc2a, Dusp22, Serpinb9, Serpinb6a, 1110046J04Rik, Tubb2a, Tubb2b, Gm47150, Gm48706, ENSMUSG00000098481, Bloc1s5, Gm47400, Gcnt2, ENSMUSG00000114662, Mak, Phactr1,
Gm47781, Rbm24, Cap2, ENSMUSG00000114752, Ninj1, Gadd45g, Syk, Unc5a, Nsd1, Mxd3, Gm47071, Tgfbi, Gm48176, Spock1, Klhl3, Gm47423, Dapk1, Gm5141, Fbp1, Gm47602, Cdk20, ENSMUSG00000113696, ENSMUSG00000110393, Gm47902, D730050B12Rik,
Irx4, Gm47470, Glrx, Gpr150, Mctp1, Arb2a, Arrdc3, ENSMUSG00000089940, Acot12, 4833422C13Rik, Rasgrf2, Spz1, Arsb, Gm47210, Lhfpl2, Wdr41, F2rl1, Gm48730, F2r, Iqgap2, Arhgef28, Tnpo1, Cartpt, Gm29502, Pik3r1,
Mast4, Map3k1, ENSMUSG00000085204, Ccno, Pelo, Gm10734, Itga1, Gm49395, ENSMUSG00000096021, Gm47892, Fgf10, ENSMUSG00000086709, ENSMUSG00000114532, Cfap20dc, 4930455B14Rik, Fhitos, Gm48600, Cadps, Gm48515, Lrrc3b, B230110C06Rik, ENSMUSG00000084722, Nid2, Chchd1, ENSMUSG00000097577,
Dusp29, Kcnma1, Gm32307, Gm47920, 4933413J09Rik, Gm48005, Nt5dc2, Bap1, Phf7, Sh3bp5, Ankrd28, Gm23946, Ogdhl, Chat, ENSMUSG00000097794, Slc18a3, Drgx, Syt15, Gm49024, Gm49032, Cdhr1, ENSMUSG00000115521, Fermt2, Ddhd1, Mir5131,
Ear-ps4, Gm49076, Trav7-1, Trav12-1, Slc7a7, Ppp1r3e, Ap1g2, Gm49020, Nfatc4, Zmym2, Gjb2, Gm8971, Lats2, Gm49361, Fgf9, Shisa2, Dleu2, ENSMUSG00000097997, ENSMUSG00000098626, Dleu7, Defb30, Mir124a-1, Mir3078, Ccdc25, Gulo,
Adam2, Stmn4, Ebf2, ENSMUSG00000093744, Nefm, R3hcc1, Slc39a14, Phyhip, 4930434J06Rik, Enox1, ENSMUSG00000115242, ENSMUSG00000114980, Pou4f1, Gm48971, ENSMUSG00000115650, Gm37495, Sox21, Sox21os1, Abcc4, Gm5089, Tmtc4, Nalcn, Fgf14, ENSMUSG00000088803, ENSMUSG00000115441
